age related macular degeneration 2
Homo sapiens, Alliance of Genome Resources disease annotations

An age related macular degeneration conferred by variation in the ABCA4 gene on chromosome 1p22.

Identifier: DOID:0110015
Synonyms: age related maculopathy 2; ARMD2
Parent terms: is a age related macular degeneration
Evidence codes: IAGP association of genotype and phenotype

Associated genes (1):
- ABCA4 (ATP binding cassette subfamily A member 4): implicated, IAGP
